Transcription factor: Myod1 (myogenic differentiation 1)
Species: Mus musculus
Database: TransmiR v3, ChIP-seq

Level 1: binding at a predicted promoter (281):
mmu-mir-7076, mmu-mir-7211, mmu-mir-7233, mmu-mir-1943, mmu-mir-6982, mmu-mir-3083, mmu-mir-6385, mmu-mir-6367, mmu-mir-6406, mmu-mir-6416, mmu-mir-19b-2, mmu-mir-199b, mmu-mir-5619, mmu-mir-6954, mmu-mir-137, mmu-mir-6358, mmu-mir-486a, mmu-mir-5100, mmu-mir-6955, mmu-mir-1892, mmu-mir-5616, mmu-mir-6911, mmu-mir-6996, mmu-mir-18a, mmu-mir-762,
mmu-mir-6902, mmu-mir-6345, mmu-mir-7024, mmu-mir-3083b, mmu-mir-1938, mmu-mir-1941, mmu-mir-8095, mmu-mir-5120, mmu-mir-7689, mmu-mir-1934, mmu-mir-214, mmu-mir-6997, mmu-mir-376a, mmu-mir-18b, mmu-mir-20a, mmu-mir-667, mmu-mir-7088, mmu-mir-770, mmu-mir-7116, mmu-mir-7023, mmu-mir-1942, mmu-mir-7669, mmu-mir-20b, mmu-mir-6912, mmu-mir-136,
mmu-mir-7087, mmu-mir-139, mmu-mir-1191a, mmu-mir-181d, mmu-mir-5615-1, mmu-mir-101c, mmu-mir-106b, mmu-mir-325, mmu-mir-7676-1, mmu-mir-12181, mmu-mir-8116, mmu-mir-434, mmu-mir-713, mmu-mir-6928, mmu-mir-10b, mmu-mir-7b, mmu-mir-7005, mmu-mir-3104, mmu-mir-3060, mmu-mir-721, mmu-mir-3082, mmu-mir-5615-2, mmu-mir-7685, mmu-mir-339, mmu-mir-19a,
mmu-mir-6391, mmu-mir-8091, mmu-mir-6927, mmu-mir-12196, mmu-mir-6977, mmu-mir-7681, mmu-mir-7659, mmu-mir-592, mmu-mir-3078, mmu-mir-8100, mmu-mir-30c-1, mmu-mir-7047, mmu-mir-7676-2, mmu-mir-298, mmu-mir-300, mmu-mir-207, mmu-mir-3099, mmu-mir-326, mmu-mir-7055, mmu-mir-5623, mmu-mir-3074-2, mmu-mir-676, mmu-mir-135b, mmu-mir-32, mmu-mir-93,
mmu-mir-6366, mmu-mir-3073b, mmu-mir-7041, mmu-mir-1955, mmu-mir-7040, mmu-mir-3108, mmu-mir-1291, mmu-mir-17, mmu-mir-7671, mmu-mir-128-1, mmu-mir-7220, mmu-mir-3071, mmu-mir-449c, mmu-mir-3100, mmu-mir-12205, mmu-mir-7037, mmu-mir-92a-1, mmu-mir-143, mmu-mir-12191, mmu-mir-7240, mmu-mir-7226, mmu-mir-219a-1, mmu-mir-5129, mmu-mir-6974, mmu-mir-12188,
mmu-mir-124-1, mmu-mir-706, mmu-mir-6987, mmu-mir-709, mmu-mir-6356, mmu-mir-12180, mmu-mir-296, mmu-mir-12194, mmu-mir-6969, mmu-mir-3089, mmu-mir-6399, mmu-mir-5620, mmu-mir-7648, mmu-mir-5112, mmu-mir-3067, mmu-mir-199a-2, mmu-mir-22, mmu-mir-6236, mmu-mir-7081, mmu-mir-3058, mmu-mir-1930, mmu-mir-6948, mmu-mir-208b, mmu-mir-196a-1, mmu-mir-7118,
mmu-mir-7032, mmu-mir-7018, mmu-mir-19b-1, mmu-mir-3154, mmu-mir-330, mmu-let-7c-2, mmu-mir-124-3, mmu-mir-3086, mmu-mir-6383, mmu-mir-687, mmu-let-7b, mmu-mir-331, mmu-mir-466f-4, mmu-mir-12185, mmu-mir-7044, mmu-mir-7080, mmu-mir-340, mmu-mir-7653, mmu-mir-30e, mmu-mir-718, mmu-mir-7688, mmu-mir-376c, mmu-mir-7219, mmu-mir-1903, mmu-mir-6363,
mmu-mir-7658, mmu-mir-1906-1, mmu-mir-7085, mmu-mir-1945, mmu-mir-7062, mmu-mir-6995, mmu-mir-432, mmu-mir-5132, mmu-mir-568, mmu-mir-1956, mmu-mir-140, mmu-mir-28a, mmu-mir-449a, mmu-mir-106a, mmu-mir-3544, mmu-mir-12201, mmu-mir-25, mmu-mir-125b-1, mmu-mir-1946b, mmu-mir-499, mmu-mir-5709, mmu-mir-7065, mmu-mir-6347, mmu-mir-760, mmu-mir-5104b,
mmu-mir-350, mmu-mir-7214, mmu-mir-6919, mmu-mir-378c, mmu-mir-1904, mmu-mir-3075, mmu-mir-92a-2, mmu-mir-26a-2, mmu-mir-431, mmu-mir-882, mmu-mir-6988, mmu-mir-433, mmu-mir-8119, mmu-mir-7656, mmu-mir-763, mmu-mir-370, mmu-mir-3966, mmu-mir-7093, mmu-mir-1188, mmu-mir-1953, mmu-mir-6967-1, mmu-mir-1970c, mmu-mir-181c, mmu-mir-127, mmu-mir-3572,
mmu-mir-7091, mmu-mir-1964, mmu-mir-7663, mmu-mir-338, mmu-mir-190b, mmu-mir-1901, mmu-mir-7651, mmu-mir-363, mmu-mir-12206, mmu-mir-5046, mmu-mir-9768, mmu-mir-449b, mmu-mir-7067, mmu-mir-7650, mmu-mir-8108, mmu-mir-7012, mmu-mir-7045, mmu-mir-7084, mmu-mir-3474, mmu-mir-21a, mmu-mir-12179, mmu-mir-6923, mmu-mir-490, mmu-mir-21c, mmu-mir-7215,
mmu-mir-7083, mmu-mir-103-1, mmu-mir-345, mmu-mir-7677, mmu-mir-12197, mmu-mir-7025, mmu-mir-376b, mmu-mir-654, mmu-mir-128-2, mmu-mir-8111, mmu-mir-7031, mmu-mir-1963, mmu-mir-546, mmu-mir-1668, mmu-mir-703, mmu-mir-6340, mmu-mir-145a, mmu-mir-6973b, mmu-mir-1928, mmu-mir-6917, mmu-mir-6968, mmu-mir-7004, mmu-mir-101b, mmu-mir-7039, mmu-mir-1962,
mmu-mir-5126, mmu-mir-1894, mmu-mir-8120, mmu-mir-341, mmu-mir-342, mmu-mir-582

Level 2: binding at a promoter supported by high-throughput data (147):
mmu-mir-5106, mmu-mir-7020, mmu-mir-5624, mmu-mir-28c, mmu-mir-8106, mmu-mir-711, mmu-mir-7238, mmu-mir-6905, mmu-mir-7212, mmu-mir-6897, mmu-mir-6387, mmu-mir-8118, mmu-mir-693, mmu-mir-697, mmu-mir-6944, mmu-mir-7071, mmu-mir-6953, mmu-mir-3960, mmu-mir-7078, mmu-mir-6929, mmu-mir-5618, mmu-mir-31, mmu-mir-3618, mmu-mir-6916, mmu-mir-8107,
mmu-mir-7000, mmu-mir-1190, mmu-mir-7117, mmu-mir-8102, mmu-mir-2861, mmu-mir-8097, mmu-mir-7019, mmu-mir-6921, mmu-mir-6990, mmu-mir-7675, mmu-mir-1933, mmu-mir-6403, mmu-mir-5131, mmu-mir-3473g, mmu-mir-6933, mmu-mir-103-2, mmu-mir-7026, mmu-mir-1843b, mmu-mir-425, mmu-mir-719, mmu-mir-6951, mmu-mir-1951, mmu-mir-1958, mmu-mir-705, mmu-mir-5621,
mmu-mir-7654, mmu-mir-6956, mmu-mir-694, mmu-mir-3569, mmu-mir-133a-1, mmu-mir-7077, mmu-mir-210, mmu-mir-7090, mmu-mir-500, mmu-mir-6994, mmu-mir-6910, mmu-mir-7672, mmu-mir-1192, mmu-mir-1907, mmu-mir-133b, mmu-mir-691, mmu-mir-704, mmu-mir-7061, mmu-mir-700, mmu-mir-133a-2, mmu-mir-33, mmu-mir-1968, mmu-mir-138-2, mmu-mir-6922, mmu-mir-7015,
mmu-mir-3084-1, mmu-mir-6896, mmu-mir-501, mmu-mir-7213, mmu-mir-6920, mmu-mir-6926, mmu-mir-7670, mmu-mir-1249, mmu-mir-491, mmu-mir-7667, mmu-mir-6908, mmu-mir-5121, mmu-mir-8093, mmu-mir-6374, mmu-mir-7021, mmu-mir-1843a, mmu-mir-301a, mmu-mir-6907, mmu-mir-7115, mmu-mir-1981, mmu-mir-8103, mmu-mir-191, mmu-mir-206, mmu-mir-7225, mmu-mir-6398,
mmu-mir-1966, mmu-mir-6998, mmu-mir-877, mmu-mir-7009, mmu-mir-532, mmu-mir-6937, mmu-mir-3087, mmu-mir-1902, mmu-mir-185, mmu-mir-7089, mmu-mir-6999, mmu-mir-6962, mmu-mir-6769b, mmu-mir-3095, mmu-mir-1947, mmu-mir-678, mmu-mir-7003, mmu-mir-692-1, mmu-mir-7001, mmu-mir-7046, mmu-mir-1967, mmu-mir-8114, mmu-mir-151, mmu-mir-7068, mmu-mir-148b,
mmu-mir-7647, mmu-mir-6984, mmu-mir-100, mmu-mir-1a-1, mmu-mir-6402, mmu-mir-8104, mmu-mir-7013, mmu-mir-7687, mmu-mir-1306, mmu-mir-677, mmu-mir-6952, mmu-let-7a-2, mmu-mir-2139, mmu-mir-7042, mmu-mir-6407, mmu-mir-188, mmu-mir-6371, mmu-mir-7666, mmu-mir-1a-2, mmu-mir-7036b, mmu-mir-3112, mmu-mir-362
